# Invadopodia formation

Organism: Rattus norvegicus
Source: Reactome, Enrichment Map gene sets
Note: members projected from human orthologs

Genes (4):
Adam12, Adam15, Adam19, Sh3pxd2a

Identifier: 10186841
